nervous system development (GO:0007399) (part 2 of 2)
Homo sapiens, miEAA, GO Annotations indirect mature

microRNAs, continued:
hsa-miR-4729, hsa-miR-4730, hsa-miR-4731-3p, hsa-miR-4731-5p, hsa-miR-4732-3p, hsa-miR-4735-3p, hsa-miR-4735-5p, hsa-miR-4736, hsa-miR-4737, hsa-miR-4738-3p, hsa-miR-4739, hsa-miR-4740-3p, hsa-miR-4740-5p, hsa-miR-4741, hsa-miR-4742-3p, hsa-miR-4742-5p, hsa-miR-4743-3p, hsa-miR-4743-5p, hsa-miR-4745-3p, hsa-miR-4745-5p, hsa-miR-4746-3p, hsa-miR-4747-5p, hsa-miR-4748, hsa-miR-4749-3p, hsa-miR-4749-5p,
hsa-miR-4752, hsa-miR-4753-3p, hsa-miR-4755-3p, hsa-miR-4755-5p, hsa-miR-4756-3p, hsa-miR-4756-5p, hsa-miR-4758-3p, hsa-miR-4758-5p, hsa-miR-4760-3p, hsa-miR-4761-3p, hsa-miR-4762-3p, hsa-miR-4762-5p, hsa-miR-4763-3p, hsa-miR-4763-5p, hsa-miR-4768-3p, hsa-miR-4768-5p, hsa-miR-4769-3p, hsa-miR-4769-5p, hsa-miR-4770, hsa-miR-4772-3p, hsa-miR-4772-5p, hsa-miR-4773, hsa-miR-4774-3p, hsa-miR-4774-5p, hsa-miR-4775,
hsa-miR-4776-3p, hsa-miR-4777-3p, hsa-miR-4778-3p, hsa-miR-4778-5p, hsa-miR-4779, hsa-miR-4781-3p, hsa-miR-4781-5p, hsa-miR-4782-3p, hsa-miR-4782-5p, hsa-miR-4783-3p, hsa-miR-4783-5p, hsa-miR-4784, hsa-miR-4786-3p, hsa-miR-4786-5p, hsa-miR-4787-5p, hsa-miR-4789-3p, hsa-miR-4789-5p, hsa-miR-4790-3p, hsa-miR-4791, hsa-miR-4793-3p, hsa-miR-4794, hsa-miR-4795-3p, hsa-miR-4795-5p, hsa-miR-4796-3p, hsa-miR-4797-3p,
hsa-miR-4797-5p, hsa-miR-4798-3p, hsa-miR-4799-3p, hsa-miR-4799-5p, hsa-miR-4801, hsa-miR-4803, hsa-miR-4804-3p, hsa-miR-483-3p, hsa-miR-483-5p, hsa-miR-484, hsa-miR-485-5p, hsa-miR-486-3p, hsa-miR-487a-5p, hsa-miR-487b-5p, hsa-miR-488-3p, hsa-miR-490-3p, hsa-miR-491-3p, hsa-miR-491-5p, hsa-miR-492, hsa-miR-493-3p, hsa-miR-493-5p, hsa-miR-494-3p, hsa-miR-495-3p, hsa-miR-496, hsa-miR-497-3p,
hsa-miR-497-5p, hsa-miR-498-5p, hsa-miR-4999-5p, hsa-miR-499a-3p, hsa-miR-499b-5p, hsa-miR-5000-3p, hsa-miR-5000-5p, hsa-miR-5001-3p, hsa-miR-5001-5p, hsa-miR-5002-5p, hsa-miR-5003-3p, hsa-miR-5004-3p, hsa-miR-5004-5p, hsa-miR-5006-3p, hsa-miR-5007-3p, hsa-miR-5008-3p, hsa-miR-5009-5p, hsa-miR-500a-3p, hsa-miR-500a-5p, hsa-miR-500b-3p, hsa-miR-500b-5p, hsa-miR-501-3p, hsa-miR-501-5p, hsa-miR-5010-3p, hsa-miR-5010-5p,
hsa-miR-5011-5p, hsa-miR-502-3p, hsa-miR-502-5p, hsa-miR-503-3p, hsa-miR-503-5p, hsa-miR-504-5p, hsa-miR-5047, hsa-miR-505-3p, hsa-miR-505-5p, hsa-miR-506-3p, hsa-miR-506-5p, hsa-miR-507, hsa-miR-508-3p, hsa-miR-508-5p, hsa-miR-5088-3p, hsa-miR-5088-5p, hsa-miR-5089-5p, hsa-miR-5090, hsa-miR-5093, hsa-miR-5094, hsa-miR-510-3p, hsa-miR-510-5p, hsa-miR-5100, hsa-miR-511-3p, hsa-miR-511-5p,
hsa-miR-512-5p, hsa-miR-513a-3p, hsa-miR-513b-5p, hsa-miR-513c-3p, hsa-miR-513c-5p, hsa-miR-514a-3p, hsa-miR-514b-3p, hsa-miR-514b-5p, hsa-miR-515-5p, hsa-miR-516a-3p, hsa-miR-516b-3p, hsa-miR-516b-5p, hsa-miR-5186, hsa-miR-5187-5p, hsa-miR-5189-3p, hsa-miR-518a-3p, hsa-miR-518b, hsa-miR-518c-3p, hsa-miR-518d-3p, hsa-miR-518e-3p, hsa-miR-518f-3p, hsa-miR-5191, hsa-miR-5193, hsa-miR-5194, hsa-miR-5195-5p,
hsa-miR-5196-3p, hsa-miR-5196-5p, hsa-miR-5197-3p, hsa-miR-5197-5p, hsa-miR-519a-3p, hsa-miR-519b-3p, hsa-miR-519c-3p, hsa-miR-519d-3p, hsa-miR-519d-5p, hsa-miR-519e-5p, hsa-miR-520a-3p, hsa-miR-520a-5p, hsa-miR-520b-3p, hsa-miR-520c-3p, hsa-miR-520d-3p, hsa-miR-520d-5p, hsa-miR-520e-3p, hsa-miR-520f-3p, hsa-miR-520g-3p, hsa-miR-520h, hsa-miR-522-3p, hsa-miR-524-5p, hsa-miR-525-5p, hsa-miR-526b-3p, hsa-miR-526b-5p,
hsa-miR-532-3p, hsa-miR-539-5p, hsa-miR-541-3p, hsa-miR-541-5p, hsa-miR-542-3p, hsa-miR-543, hsa-miR-544a, hsa-miR-544b, hsa-miR-545-3p, hsa-miR-545-5p, hsa-miR-548a-3p, hsa-miR-548a-5p, hsa-miR-548aa, hsa-miR-548ab, hsa-miR-548ac, hsa-miR-548ad-5p, hsa-miR-548ae-3p, hsa-miR-548ae-5p, hsa-miR-548ah-3p, hsa-miR-548ah-5p, hsa-miR-548aj-3p, hsa-miR-548aj-5p, hsa-miR-548ak, hsa-miR-548al, hsa-miR-548am-3p,
hsa-miR-548am-5p, hsa-miR-548an, hsa-miR-548ao-5p, hsa-miR-548ap-3p, hsa-miR-548ap-5p, hsa-miR-548aq-3p, hsa-miR-548aq-5p, hsa-miR-548ar-3p, hsa-miR-548ar-5p, hsa-miR-548as-3p, hsa-miR-548as-5p, hsa-miR-548at-3p, hsa-miR-548at-5p, hsa-miR-548au-3p, hsa-miR-548au-5p, hsa-miR-548av-5p, hsa-miR-548aw, hsa-miR-548ax, hsa-miR-548ay-3p, hsa-miR-548ay-5p, hsa-miR-548az-3p, hsa-miR-548az-5p, hsa-miR-548b-3p, hsa-miR-548b-5p, hsa-miR-548bb-3p,
hsa-miR-548bb-5p, hsa-miR-548c-3p, hsa-miR-548c-5p, hsa-miR-548d-3p, hsa-miR-548d-5p, hsa-miR-548e-3p, hsa-miR-548e-5p, hsa-miR-548f-3p, hsa-miR-548f-5p, hsa-miR-548g-3p, hsa-miR-548g-5p, hsa-miR-548h-3p, hsa-miR-548h-5p, hsa-miR-548i, hsa-miR-548j-3p, hsa-miR-548j-5p, hsa-miR-548k, hsa-miR-548l, hsa-miR-548m, hsa-miR-548n, hsa-miR-548o-3p, hsa-miR-548o-5p, hsa-miR-548p, hsa-miR-548q, hsa-miR-548s,
hsa-miR-548t-3p, hsa-miR-548t-5p, hsa-miR-548v, hsa-miR-548w, hsa-miR-548x-3p, hsa-miR-548x-5p, hsa-miR-548y, hsa-miR-548z, hsa-miR-549a-3p, hsa-miR-550a-3-5p, hsa-miR-550a-5p, hsa-miR-550b-2-5p, hsa-miR-551b-5p, hsa-miR-552-5p, hsa-miR-553, hsa-miR-555, hsa-miR-556-3p, hsa-miR-557, hsa-miR-5571-5p, hsa-miR-5572, hsa-miR-5579-3p, hsa-miR-5580-3p, hsa-miR-5580-5p, hsa-miR-5581-3p, hsa-miR-5581-5p,
hsa-miR-5582-3p, hsa-miR-5583-3p, hsa-miR-5583-5p, hsa-miR-5584-3p, hsa-miR-5584-5p, hsa-miR-5585-3p, hsa-miR-5585-5p, hsa-miR-5586-3p, hsa-miR-5588-3p, hsa-miR-5588-5p, hsa-miR-5589-3p, hsa-miR-559, hsa-miR-5590-3p, hsa-miR-5590-5p, hsa-miR-5591-5p, hsa-miR-561-3p, hsa-miR-561-5p, hsa-miR-562, hsa-miR-564, hsa-miR-567, hsa-miR-568, hsa-miR-5680, hsa-miR-5681a, hsa-miR-5681b, hsa-miR-5682,
hsa-miR-5685, hsa-miR-5688, hsa-miR-5689, hsa-miR-569, hsa-miR-5690, hsa-miR-5692a, hsa-miR-5692b, hsa-miR-5692c, hsa-miR-5693, hsa-miR-5694, hsa-miR-5695, hsa-miR-5696, hsa-miR-5697, hsa-miR-5698, hsa-miR-5699-3p, hsa-miR-5699-5p, hsa-miR-570-3p, hsa-miR-5700, hsa-miR-5701, hsa-miR-5702, hsa-miR-5703, hsa-miR-5706, hsa-miR-5708, hsa-miR-573, hsa-miR-5739,
hsa-miR-574-3p, hsa-miR-574-5p, hsa-miR-575, hsa-miR-576-3p, hsa-miR-576-5p, hsa-miR-577, hsa-miR-578, hsa-miR-5787, hsa-miR-579-3p, hsa-miR-580-3p, hsa-miR-580-5p, hsa-miR-582-3p, hsa-miR-582-5p, hsa-miR-583, hsa-miR-585-5p, hsa-miR-587, hsa-miR-588, hsa-miR-589-3p, hsa-miR-589-5p, hsa-miR-590-3p, hsa-miR-590-5p, hsa-miR-593-3p, hsa-miR-593-5p, hsa-miR-595, hsa-miR-597-3p,
hsa-miR-598-5p, hsa-miR-599, hsa-miR-600, hsa-miR-601, hsa-miR-603, hsa-miR-604, hsa-miR-605-3p, hsa-miR-605-5p, hsa-miR-6069, hsa-miR-607, hsa-miR-6071, hsa-miR-6072, hsa-miR-6073, hsa-miR-6074, hsa-miR-6075, hsa-miR-6077, hsa-miR-6079, hsa-miR-608, hsa-miR-6083, hsa-miR-6085, hsa-miR-6086, hsa-miR-6088, hsa-miR-610, hsa-miR-6124, hsa-miR-6127,
hsa-miR-6129, hsa-miR-613, hsa-miR-6130, hsa-miR-6131, hsa-miR-6132, hsa-miR-6133, hsa-miR-6134, hsa-miR-615-3p, hsa-miR-615-5p, hsa-miR-616-5p, hsa-miR-6165, hsa-miR-618, hsa-miR-619-3p, hsa-miR-619-5p, hsa-miR-620, hsa-miR-622, hsa-miR-623, hsa-miR-624-3p, hsa-miR-625-3p, hsa-miR-625-5p, hsa-miR-626, hsa-miR-627-3p, hsa-miR-627-5p, hsa-miR-628-3p, hsa-miR-628-5p,
hsa-miR-629-3p, hsa-miR-630, hsa-miR-633, hsa-miR-634, hsa-miR-635, hsa-miR-636, hsa-miR-637, hsa-miR-638, hsa-miR-640, hsa-miR-642a-3p, hsa-miR-642a-5p, hsa-miR-642b-3p, hsa-miR-642b-5p, hsa-miR-643, hsa-miR-644a, hsa-miR-646, hsa-miR-647, hsa-miR-649, hsa-miR-6499-3p, hsa-miR-650, hsa-miR-6500-3p, hsa-miR-6500-5p, hsa-miR-6501-3p, hsa-miR-6502-3p, hsa-miR-6504-3p,
hsa-miR-6504-5p, hsa-miR-6505-5p, hsa-miR-6506-5p, hsa-miR-6507-3p, hsa-miR-6507-5p, hsa-miR-6508-5p, hsa-miR-6509-3p, hsa-miR-651-3p, hsa-miR-6510-5p, hsa-miR-6511a-3p, hsa-miR-6511a-5p, hsa-miR-6511b-3p, hsa-miR-6511b-5p, hsa-miR-6512-3p, hsa-miR-6513-3p, hsa-miR-6513-5p, hsa-miR-6514-3p, hsa-miR-6515-3p, hsa-miR-6516-3p, hsa-miR-6516-5p, hsa-miR-652-3p, hsa-miR-653-3p, hsa-miR-654-3p, hsa-miR-654-5p, hsa-miR-655-3p,
hsa-miR-656-3p, hsa-miR-657, hsa-miR-658, hsa-miR-659-3p, hsa-miR-660-3p, hsa-miR-661, hsa-miR-663a, hsa-miR-664a-3p, hsa-miR-664a-5p, hsa-miR-664b-3p, hsa-miR-665, hsa-miR-670-3p, hsa-miR-670-5p, hsa-miR-671-3p, hsa-miR-671-5p, hsa-miR-6715a-3p, hsa-miR-6715b-3p, hsa-miR-6715b-5p, hsa-miR-6716-5p, hsa-miR-6719-3p, hsa-miR-6720-3p, hsa-miR-6720-5p, hsa-miR-6721-5p, hsa-miR-6722-3p, hsa-miR-6726-5p,
hsa-miR-6727-3p, hsa-miR-6728-3p, hsa-miR-6728-5p, hsa-miR-6729-3p, hsa-miR-6729-5p, hsa-miR-6730-3p, hsa-miR-6730-5p, hsa-miR-6731-5p, hsa-miR-6732-3p, hsa-miR-6732-5p, hsa-miR-6733-3p, hsa-miR-6733-5p, hsa-miR-6734-3p, hsa-miR-6734-5p, hsa-miR-6735-3p, hsa-miR-6735-5p, hsa-miR-6736-3p, hsa-miR-6736-5p, hsa-miR-6737-3p, hsa-miR-6737-5p, hsa-miR-6738-3p, hsa-miR-6738-5p, hsa-miR-6739-5p, hsa-miR-6740-5p, hsa-miR-6741-3p,
hsa-miR-6741-5p, hsa-miR-6742-3p, hsa-miR-6743-3p, hsa-miR-6743-5p, hsa-miR-6745, hsa-miR-6746-5p, hsa-miR-6747-3p, hsa-miR-6747-5p, hsa-miR-6748-5p, hsa-miR-6749-3p, hsa-miR-675-3p, hsa-miR-675-5p, hsa-miR-6750-5p, hsa-miR-6752-3p, hsa-miR-6752-5p, hsa-miR-6753-3p, hsa-miR-6754-3p, hsa-miR-6754-5p, hsa-miR-6755-3p, hsa-miR-6755-5p, hsa-miR-6756-3p, hsa-miR-6756-5p, hsa-miR-6757-3p, hsa-miR-6758-3p, hsa-miR-6758-5p,
hsa-miR-6759-3p, hsa-miR-6759-5p, hsa-miR-676-3p, hsa-miR-676-5p, hsa-miR-6760-3p, hsa-miR-6760-5p, hsa-miR-6761-5p, hsa-miR-6762-3p, hsa-miR-6763-3p, hsa-miR-6763-5p, hsa-miR-6764-5p, hsa-miR-6765-3p, hsa-miR-6765-5p, hsa-miR-6766-3p, hsa-miR-6766-5p, hsa-miR-6767-5p, hsa-miR-6768-3p, hsa-miR-6768-5p, hsa-miR-6769a-3p, hsa-miR-6769a-5p, hsa-miR-6769b-3p, hsa-miR-6769b-5p, hsa-miR-6770-5p, hsa-miR-6771-3p, hsa-miR-6771-5p,
hsa-miR-6772-3p, hsa-miR-6773-3p, hsa-miR-6774-5p, hsa-miR-6775-5p, hsa-miR-6776-5p, hsa-miR-6777-5p, hsa-miR-6778-3p, hsa-miR-6778-5p, hsa-miR-6779-5p, hsa-miR-6780a-3p, hsa-miR-6780a-5p, hsa-miR-6780b-3p, hsa-miR-6780b-5p, hsa-miR-6781-3p, hsa-miR-6781-5p, hsa-miR-6782-5p, hsa-miR-6783-3p, hsa-miR-6783-5p, hsa-miR-6784-3p, hsa-miR-6784-5p, hsa-miR-6785-3p, hsa-miR-6785-5p, hsa-miR-6786-5p, hsa-miR-6787-3p, hsa-miR-6787-5p,
hsa-miR-6788-5p, hsa-miR-6789-3p, hsa-miR-6789-5p, hsa-miR-6790-3p, hsa-miR-6791-3p, hsa-miR-6791-5p, hsa-miR-6792-3p, hsa-miR-6792-5p, hsa-miR-6793-3p, hsa-miR-6793-5p, hsa-miR-6794-3p, hsa-miR-6794-5p, hsa-miR-6795-3p, hsa-miR-6795-5p, hsa-miR-6796-3p, hsa-miR-6797-5p, hsa-miR-6798-3p, hsa-miR-6799-3p, hsa-miR-6799-5p, hsa-miR-6802-3p, hsa-miR-6802-5p, hsa-miR-6804-5p, hsa-miR-6805-5p, hsa-miR-6806-3p, hsa-miR-6806-5p,
hsa-miR-6807-5p, hsa-miR-6808-3p, hsa-miR-6808-5p, hsa-miR-6809-3p, hsa-miR-6809-5p, hsa-miR-6810-5p, hsa-miR-6811-3p, hsa-miR-6811-5p, hsa-miR-6812-5p, hsa-miR-6813-5p, hsa-miR-6814-5p, hsa-miR-6815-5p, hsa-miR-6816-3p, hsa-miR-6816-5p, hsa-miR-6817-3p, hsa-miR-6817-5p, hsa-miR-6818-3p, hsa-miR-6818-5p, hsa-miR-6819-5p, hsa-miR-6820-5p, hsa-miR-6821-3p, hsa-miR-6822-5p, hsa-miR-6823-3p, hsa-miR-6824-5p, hsa-miR-6825-5p,
hsa-miR-6826-3p, hsa-miR-6827-3p, hsa-miR-6828-3p, hsa-miR-6828-5p, hsa-miR-6829-3p, hsa-miR-6829-5p, hsa-miR-6830-3p, hsa-miR-6830-5p, hsa-miR-6831-5p, hsa-miR-6832-3p, hsa-miR-6832-5p, hsa-miR-6833-3p, hsa-miR-6833-5p, hsa-miR-6834-3p, hsa-miR-6835-3p, hsa-miR-6835-5p, hsa-miR-6836-3p, hsa-miR-6836-5p, hsa-miR-6837-3p, hsa-miR-6837-5p, hsa-miR-6838-3p, hsa-miR-6838-5p, hsa-miR-6839-5p, hsa-miR-6840-3p, hsa-miR-6841-3p,
hsa-miR-6841-5p, hsa-miR-6842-3p, hsa-miR-6842-5p, hsa-miR-6843-3p, hsa-miR-6844, hsa-miR-6845-3p, hsa-miR-6846-5p, hsa-miR-6847-3p, hsa-miR-6847-5p, hsa-miR-6848-3p, hsa-miR-6848-5p, hsa-miR-6849-3p, hsa-miR-6849-5p, hsa-miR-6851-3p, hsa-miR-6851-5p, hsa-miR-6852-3p, hsa-miR-6852-5p, hsa-miR-6853-3p, hsa-miR-6854-5p, hsa-miR-6855-5p, hsa-miR-6856-3p, hsa-miR-6856-5p, hsa-miR-6857-5p, hsa-miR-6858-3p, hsa-miR-6858-5p,
hsa-miR-6861-5p, hsa-miR-6862-3p, hsa-miR-6862-5p, hsa-miR-6864-3p, hsa-miR-6865-5p, hsa-miR-6866-3p, hsa-miR-6867-3p, hsa-miR-6867-5p, hsa-miR-6868-3p, hsa-miR-6868-5p, hsa-miR-6869-3p, hsa-miR-6869-5p, hsa-miR-6870-3p, hsa-miR-6870-5p, hsa-miR-6871-3p, hsa-miR-6872-3p, hsa-miR-6873-3p, hsa-miR-6873-5p, hsa-miR-6874-3p, hsa-miR-6874-5p, hsa-miR-6875-3p, hsa-miR-6875-5p, hsa-miR-6876-3p, hsa-miR-6876-5p, hsa-miR-6877-5p,
hsa-miR-6878-5p, hsa-miR-6879-5p, hsa-miR-6880-5p, hsa-miR-6881-3p, hsa-miR-6883-3p, hsa-miR-6883-5p, hsa-miR-6884-3p, hsa-miR-6884-5p, hsa-miR-6885-3p, hsa-miR-6885-5p, hsa-miR-6887-3p, hsa-miR-6887-5p, hsa-miR-6888-3p, hsa-miR-6888-5p, hsa-miR-6889-3p, hsa-miR-6889-5p, hsa-miR-6890-3p, hsa-miR-6890-5p, hsa-miR-6891-3p, hsa-miR-6891-5p, hsa-miR-6892-3p, hsa-miR-6893-3p, hsa-miR-6893-5p, hsa-miR-6894-3p, hsa-miR-6894-5p,
hsa-miR-6895-3p, hsa-miR-6895-5p, hsa-miR-7-1-3p, hsa-miR-7-2-3p, hsa-miR-7-5p, hsa-miR-708-3p, hsa-miR-708-5p, hsa-miR-7106-5p, hsa-miR-7107-3p, hsa-miR-7107-5p, hsa-miR-7108-3p, hsa-miR-7108-5p, hsa-miR-7109-3p, hsa-miR-7109-5p, hsa-miR-7110-3p, hsa-miR-7110-5p, hsa-miR-7111-3p, hsa-miR-7111-5p, hsa-miR-7112-5p, hsa-miR-7113-3p, hsa-miR-7113-5p, hsa-miR-7114-5p, hsa-miR-7150, hsa-miR-7151-3p, hsa-miR-7151-5p,
hsa-miR-7152-5p, hsa-miR-7153-3p, hsa-miR-7153-5p, hsa-miR-7154-3p, hsa-miR-7154-5p, hsa-miR-7155-5p, hsa-miR-7156-3p, hsa-miR-7156-5p, hsa-miR-7157-3p, hsa-miR-7157-5p, hsa-miR-7158-3p, hsa-miR-7158-5p, hsa-miR-7159-3p, hsa-miR-7159-5p, hsa-miR-7160-3p, hsa-miR-7160-5p, hsa-miR-7162-3p, hsa-miR-7162-5p, hsa-miR-718, hsa-miR-744-5p, hsa-miR-7515, hsa-miR-758-3p, hsa-miR-759, hsa-miR-760, hsa-miR-761,
hsa-miR-762, hsa-miR-764, hsa-miR-765, hsa-miR-766-3p, hsa-miR-766-5p, hsa-miR-767-3p, hsa-miR-767-5p, hsa-miR-769-3p, hsa-miR-769-5p, hsa-miR-7703, hsa-miR-7704, hsa-miR-7843-5p, hsa-miR-7844-5p, hsa-miR-7845-5p, hsa-miR-7846-3p, hsa-miR-7847-3p, hsa-miR-7848-3p, hsa-miR-7850-5p, hsa-miR-7851-3p, hsa-miR-7852-3p, hsa-miR-7854-3p, hsa-miR-7856-5p, hsa-miR-7974, hsa-miR-7976, hsa-miR-7977,
hsa-miR-7978, hsa-miR-802, hsa-miR-8052, hsa-miR-8054, hsa-miR-8055, hsa-miR-8056, hsa-miR-8058, hsa-miR-8059, hsa-miR-8060, hsa-miR-8062, hsa-miR-8063, hsa-miR-8064, hsa-miR-8066, hsa-miR-8067, hsa-miR-8068, hsa-miR-8070, hsa-miR-8071, hsa-miR-8072, hsa-miR-8074, hsa-miR-8075, hsa-miR-8076, hsa-miR-8077, hsa-miR-8078, hsa-miR-8079, hsa-miR-8080,
hsa-miR-8081, hsa-miR-8082, hsa-miR-8083, hsa-miR-8084, hsa-miR-8085, hsa-miR-8089, hsa-miR-8485, hsa-miR-873-3p, hsa-miR-873-5p, hsa-miR-874-3p, hsa-miR-876-3p, hsa-miR-876-5p, hsa-miR-877-3p, hsa-miR-877-5p, hsa-miR-885-3p, hsa-miR-887-5p, hsa-miR-889-3p, hsa-miR-889-5p, hsa-miR-891a-3p, hsa-miR-892a, hsa-miR-892b, hsa-miR-892c-3p, hsa-miR-892c-5p, hsa-miR-9-3p, hsa-miR-9-5p,
hsa-miR-920, hsa-miR-921, hsa-miR-922, hsa-miR-924, hsa-miR-92a-1-5p, hsa-miR-92a-2-5p, hsa-miR-92a-3p, hsa-miR-92b-3p, hsa-miR-92b-5p, hsa-miR-93-5p, hsa-miR-933, hsa-miR-935, hsa-miR-936, hsa-miR-937-5p, hsa-miR-938, hsa-miR-939-3p, hsa-miR-939-5p, hsa-miR-940, hsa-miR-942-3p, hsa-miR-942-5p, hsa-miR-943, hsa-miR-944, hsa-miR-95-5p, hsa-miR-9500, hsa-miR-96-5p,
hsa-miR-98-3p, hsa-miR-98-5p, hsa-miR-99a-5p, hsa-miR-99b-5p
